microRNA set: SLC6A9
Species: Homo sapiens
Database: miEAA, miRTarBase mature

microRNAs (19):
hsa-miR-450a-1-3p hsa-miR-6735-5p hsa-miR-221-3p hsa-miR-3122 hsa-miR-26b-5p hsa-miR-4436b-3p hsa-miR-3616-3p hsa-miR-7-5p hsa-miR-103a-3p hsa-miR-6513-5p hsa-miR-887-5p hsa-miR-335-5p hsa-miR-4747-5p hsa-miR-5196-5p hsa-miR-7843-5p hsa-miR-3913-5p hsa-miR-4632-5p hsa-miR-6879-5p hsa-miR-4463
